Set: 16996261-Table2
Species: Homo sapiens
Database: Harmonizome dataset GeneSigDB Published Gene Signatures
Study: PMID:16996261
Link: http://genesigdb.org/genesigdb/signaturedetail.jsp?signatureId=16996261-Table2
Set type: PubMedID
Association: gene-PubMedID associations by PubMedID of publication reporting gene signature
Measurement: association by data aggregation

Genes (21):
EGR1, BMERB1, DUX4, CAPS, SLC1A1, PLK2, SORL1, CDH3, TACC1, PTGS1, ALS2, DDX59, PSD, ITGB4, CLU, MUC5B, SCARA3, SLC7A2, SEMA3B, DHCR7, MUM1
